Set: stimulates
Species: Homo sapiens
Database: Harmonizome dataset GeneRIF Biological Term Annotations
Set type: biological term
Association: gene-biological term associations from literature-supported statements describing functions of genes
Measurement: association by literature curation

Genes (873):
A2M, ABCB1, ABCC1, ABCG2, ABL1, ACTA2, ACTB, ACTR2, ACTR3, ACVR1, ADAM12, ADAM15, ADAM17, ADCYAP1, ADCYAP1R1, ADIPOQ, ADIPOR1, ADIPOR2, ADM, ADORA2A, ADORA2B, ADORA3, ADRB2, ADRB3, AEBP1,
AGAP2, AGER, AGT, AGTR1, AHSA1, AIF1, AKAP8, AKR1C3, AKT1, ALOX15, ALOX5, AMH, ANG, ANGPT2, ANGPT4, ANGPTL3, ANXA2, APEX1, APLN, APOA1, APOE, APP, AQP1, AR, ARAF,
ARF4, ARHGAP1, ARHGDIB, ARRB1, ARRB2, ATF3, ATF4, ATF5, ATG101, ATG4D, ATG7, ATM, ATOH1, ATP2A1, ATP2A2, ATR, AURKB, BACE1, BAD, BAX, BCAR1, BCL2L1, BCL2L11, BCL2L2, BCR,
BCS1L, BGLAP, BID, BIRC5, BLM, BMP2, BMP3, BMP4, BMP6, BOC, BRAF, BRCA1, BRCA2, BSG, BZW1, C1QBP, C3, CACNA1C, CAD, CALCB, CALM2, CALR, CAMK2G, CAMP, CARD10,
CARTPT, CASP3, CASP8, CASP8AP2, CASR, CAV1, CCK, CCL2, CCL20, CCL22, CCL23, CCL24, CCL26, CCL5, CCL8, CCN1, CCN2, CCND1, CCND3, CCR1, CCR2, CD247, CD274, CD40, CD40LG,
CD44, CD55, CD74, CD81, CD8A, CD96, CDC42, CDC6, CDH1, CDH5, CDK1, CDK5, CDK6, CDK8, CDKN1A, CDKN1B, CDKN1C, CDKN2A, CEBPB, CEP192, CETN2, CETP, CFL1, CFTR, CGA,
CGB3, CHGA, CHI3L1, CHIA, CHIT1, CHUK, CLCN4, COL18A1, COL1A1, COPS5, CP, CPLX1, CREB1, CREBBP, CRH, CRP, CSE1L, CSF1, CSF1R, CSF2, CSF3, CSN1S1, CSNK1E, CSNK1G2, CSNK2A1,
CSNK2B, CSPG4, CTH, CTLA4, CTNNB1, CTPS1, CTSD, CTSG, CTSK, CTTN, CXCL1, CXCL10, CXCL12, CXCL13, CXCL14, CXCL2, CXCL8, CXCL9, CXCR4, CYBB, CYBRD1, CYP17A1, DCN, DDB1, DDIT3,
DDX3X, DEDD, DEFB4A, DEK, DGAT1, DGKZ, DHX15, DIO3, DKK1, DLC1, DLL4, DLX3, DMC1, DNA2, DNM1L, DNMT3A, DNMT3L, DNTTIP1, DPP4, DROSHA, DVL1, DYRK1A, E2F1, EAPP, EDN1,
EEF1A1, EEF1A2, EGF, EGFR, EGLN1, EGLN2, EGLN3, EGR1, EIF2AK4, EIF5A, EIF5A2, ELANE, ELOB, ELOC, ENPP1, ENPP2, EP300, EPHA2, EPHB4, EPO, EPS8, ERBB2, ERBB3, ERCC5, ERCC6,
ESR1, ESRRA, ETS1, ETV6, EWSR1, EXTL3, EZH2, F2, F2R, F2RL1, F7, FAM3B, FANCA, FAS, FBRS, FBXW7, FCER2, FCGR3B, FEN1, FGF10, FGF19, FGF2, FGF21, FGF23, FGF7,
FGFBP1, FGFR1, FKBP5, FKBP8, FLT1, FLT3, FLT4, FN1, FOS, FOSB, FOXM1, FOXO1, FOXO3, FOXP1, FOXP3, FPR1, FPR2, FSHR, FSTL1, FURIN, FUS, FZD7, G6PD, GABARAPL1, GALR1,
GAP43, GAPDH, GAS6, GAST, GBP5, GCG, GCK, GCM1, GDF15, GDF5, GDF7, GDF9, GFAP, GH1, GHRL, GHSR, GIP, GLP1R, GLRA1, GLS, GNA15, GNAI3, GNRH2, GPC1, GPC5,
GPI, GPR3, GPR55, GRK2, GRN, GRP, GRPR, GSK3A, GSK3B, H1-4, HBEGF, HCRT, HDAC7, HDGF, HERC1, HGF, HIF1A, HLA-G, HMGB1, HMOX1, HNF4A, HNRNPA1, HOXA9, HPGD, HPSE,
HRAS, HRH1, HS1BP3, HSD11B1, HSD17B7, HSF1, HSF2, HSP90AA1, HSPA1A, HSPA4, HSPA5, HSPB1, HSPBP1, HTR1A, HTR2A, HTT, HUS1, IAPP, IBSP, ICAM1, IDO1, IFN1@, IFNA1, IFNB1, IFNG,
IFNL1, IGF1, IGF1R, IGF2, IGF2R, IGFBP1, IGFBP3, IGFBP5, IGHG1, IHH, IKBKG, IKZF1, IL10, IL12B, IL15, IL17A, IL17D, IL18, IL1A, IL1B, IL1RN, IL2, IL21, IL23A, IL27,
IL32, IL33, IL4, IL6, IL7, ILK, INHA, INHBA, INHBB, INS, INSR, IQGAP1, IRF1, IRF4, ITGA11, ITGA2, ITGA3, ITGA4, ITGA5, ITGAM, ITGAV, ITGB1, ITGB2, ITGB3, ITSN1,
ITSN2, JAK1, JAK2, JAK3, JUN, KAT2A, KAT2B, KAT5, KAZN, KCNMA1, KDM1A, KDR, KIF4A, KISS1R, KIT, KITLG, KMT2D, KNG1, KRT16, KRT4, L1CAM, LACRT, LAMA1, LAMA3, LAMB3,
LAMC2, LAMTOR5, LARP1, LEF1, LEP, LEPR, LGALS3, LGALS3BP, LIF, LIG3, LIN28A, LIPE, LIPG, LNPEP, LRP1, LRP6, LRPPRC, LRRC4C, LRRK2, LTB4R, LTB4R2, LTF, LUM, LYN, MALAT1,
MALT1, MAP2K4, MAP2K5, MAP3K7, MAPK1, MAPK14, MAPK3, MAPK8, MAPKAPK2, MAPRE1, MAPT, MAVS, MC2R, MDK, MDM2, MEG3, MEN1, MET, MFGE8, MFN2, MIF, MIR122, MIR182, MIR223, MIR26A1,
MIR30A, MIR378A, MLN, MME, MMP1, MMP10, MMP13, MMP14, MMP19, MMP2, MMP3, MMP9, MOB2, MRAP, MRE11, MRTFA, MST1R, MSTN, MTHFR, MTNR1A, MTOR, MUC1, MUC5B, MX1, MYB,
MYC, MYD88, MYH9, NANOG, NBN, NCF4, NCOA1, NCOA2, NCOA6, NEDD4, NEDD4L, NEIL1, NEIL2, NET1, NFATC2, NFE2L2, NFKB1, NGF, NGFR, NHEJ1, NLRP3, NOD2, NODAL, NOLC1, NOS2,
NOS3, NOTCH1, NOXO1, NPC1L1, NPHS1, NPM1, NPPA, NPPB, NR1H2, NR1H3, NR1H4, NR1I2, NR2F2, NR3C1, NR4A2, NR5A1, NR5A2, NRG1, NRP1, NRP2, NTHL1, NTSR1, OPRM1, ORAI1, OSM,
P2RX4, P2RY11, P2RY2, PAF1, PAK1, PALB2, PARK7, PARN, PAX2, PCNA, PCOLCE, PDE3A, PDGFD, PDGFRA, PDGFRB, PDK2, PER2, PF4, PFDN5, PFN1, PIAS3, PIK3C2B, PIK3CA, PIK3CG, PIN1,
PINK1, PLA2G1B, PLAT, PLAU, PLAUR, PLD1, PLD2, PLG, PLK1, PMS2, PNKP, PNPLA3, POLB, POLD4, POLI, POLK, POLL, POMC, POT1, POU2F1, PPARA, PPARD, PPARG, PPARGC1A, PPBP,
PPIB, PPIE, PPP2CA, PPP3CA, PPP3CB, PRG2, PRKAA1, PRKACA, PRKACB, PRKACG, PRKCA, PRKCD, PRKCZ, PRKD1, PRKDC, PRKN, PRKRA, PSAP, PSEN1, PSIP1, PTAFR, PTCH1, PTEN, PTGER1, PTGER2,
PTGER4, PTGS2, PTH, PTHLH, PTK2, PTK2B, PTP4A1, PTPN1, PYY, RAB11A, RAB20, RAB8A, RAC1, RAD1, RAD17, RAD23B, RAD50, RAD51, RAD51AP1, RAD54L, RAD9A, RAF1, RANBP3, RAP1GDS1, RARA,
RARB, RARG, RASSF1, RBM5, RECQL4, RECQL5, REG1A, REG3A, RELA, REST, RETN, RGS2, RHOA, RHOC, RHOU, RIGI, RIPK1, RLN1, RLN2, RMI1, RMI2, RNASE3, RNASE4, RNF111, RNF115,
RNF135, RNF40, ROCK1, ROCK2, ROMO1, RPA1, RPS26, RRAS, RUNX1, RUNX2, RXFP1, S100A10, S100A4, S100A8, S100A9, S1PR2, SAA1, SAR1A, SCARB1, SCNN1D, SDC1, SDCBP, SELP, SERINC3, SERPINE1,
SET, SFN, SFRP2, SFTPA1, SGK1, SHC1, SHH, SIRT1, SLC18A2, SLC22A13, SLC22A7, SLC26A6, SLC2A1, SLC31A2, SLC36A3, SLC6A3, SLC6A4, SLC9A1, SLC9A3, SLPI, SMAD2, SMAD3, SMAD7, SMN2, SMPD2,
SMYD3, SNAI1, SNCA, SND1, SOAT1, SOAT2, SOX9, SP1, SP100, SPARC, SPAST, SPHK1, SPHKAP, SPP1, SRC, SRD5A1, SRF, SRSF9, SSRP1, STAT3, STAT5A, STAT5B, STAT6, STC1, STEAP2,
STS, STUB1, SUCNR1, SYK, SYT1, TAB1, TAC1, TBXA2R, TCF7L2, TDG, TEK, TELO2, TERF1, TERF2, TERT, TFAM, TFAP2A, TFB1M, TFF2, TGFA, TGFB1, TGFB2, TGFBR1, TGM2, THBD,
THBS1, THRB, TIMP1, TLR2, TLR3, TLR4, TLR5, TLR6, TLR7, TLR9, TMPRSS11D, TMPRSS6, TNF, TNFRSF11A, TNFRSF1A, TNFRSF1B, TNFSF10, TNFSF11, TNFSF12, TNFSF13B, TOP1MT, TOP2A, TOP3A, TP53, TP53BP2,
TP63, TP73, TPSAB1, TRAF6, TRIM28, TRIM63, TRIP6, TRPA1, TRPV5, TSHR, TSLP, TTI1, TTK, TWIST1, TXN, TXNIP, UGT1A1, ULBP2, ULK1, UNC5C, UNG, USP10, VCAN, VEGFA, VEGFD,
VHL, VIP, VIPR1, VWCE, VWF, WAS, WASF1, WNK1, WNT10B, WNT11, WNT3A, WNT5A, WRN, WWTR1, XPC, XPO5, XRCC1, XRCC4, XRCC5, XRCC6, YARS1, YBX1, ZAP70
